Phenotype: mitochondrial membrane potential increased
Species: Caenorhabditis elegans
Database: WormBase phenotype annotations
Description: Any increase in the membrane potential (voltage gradient) across the inner mitochondrial membrane compared to control.
Identifier: WBPhenotype:0002263
Parent terms: is a mitochondrial metabolism variant

Genes whose perturbation gives this phenotype (4):
- wrn-1 (ATP-dependent helicase wrn-1): (allele) WBPaper00058882
- sin-3 (Paired amphipathic helix protein sin-3): (allele) WBPaper00055902
- utp-20 (DRIM domain-containing protein): (allele) WBPaper00058882
- ucp-4 (UnCoupling Protein (mitochondrial substrate carrier)): (RNAi) WBPaper00040353
